Organism: Candida dubliniensis CD36
Source: Gene Ontology annotations
Aspect: molecular function
Evidence codes: IEA electronic annotation

Genes annotated directly (1):
- UGT51C1 (Ugt51c1p): enables, IEA

Further genes annotated to more specific terms (4):
GPI1, GSL1, CHS8, GSL2

GO term: UDP-glycosyltransferase activity
Catalysis of the transfer of a glycosyl group from a UDP-sugar to a small hydrophobic molecule.
Identifier: GO:0008194
Parent terms: is a glycosyltransferase activity
Child terms with annotated genes: acetylglucosaminyltransferase activity (2); UDP-glucosyltransferase activity (2)
